dll3
Homo sapiens, Harmonizome dataset GeneRIF Biological Term Annotations

delta-like 3 (Drosophila). This gene encodes a member of the delta protein ligand family. This family functions as Notch ligands that are characterized by a DSL domain, EGF repeats, and a transmembrane domain. Mutations in this gene cause autosomal recessive spondylocostal dysostosis 1. Two transcript variants encoding distinct isoforms have been identified for this gene. [provided by RefSeq, Jul 2008] (NCBI Entrez Gene Database, 10683)

Set type: biological term
Association: gene-biological term associations from literature-supported statements describing functions of genes
Measurement: association by literature curation

Genes (3):
DLL1 DLL3 NOTCH1
